# GO0001667 ameboidal cell migration

Organism: Mus musculus
Source: miEAA, miRWalk GO mature

microRNAs (20):
mmu-miR-27b-3p mmu-miR-15a-5p mmu-miR-7b-5p mmu-miR-181a-5p mmu-miR-34b-5p mmu-miR-136-5p mmu-miR-541-5p mmu-miR-425-5p mmu-miR-26a-5p mmu-miR-301b-3p mmu-miR-190a-5p mmu-miR-223-3p mmu-miR-124-3p mmu-miR-340-5p mmu-miR-140-5p mmu-miR-324-3p mmu-miR-150-5p mmu-miR-17-5p mmu-miR-9-5p mmu-miR-149-5p
